# ZNF630 (zinc finger protein 630)

Organism: Homo sapiens
Source: ChEA3 tissue library, urinary
Content: genes co-expressed with the factor in samples of this tissue

Co-expressed genes (300):
CATSPER2, ZNF506, MLANA, ZNF429, ZNF814, ZNF562, NPIPB4, GK5, ELMOD3, CATSPERB, EFCAB5, ZNF321P, RP11-386I23.1, ZNF430, UBAP1L, RP11-226E21.4, ZNF726, POLR2J3, CFLAR, VMAC, TMEM236, C3orf62, ZNF774, DELEC1, CTD-2245F17.3,
ZNF320, ZNF587, SFT2D2, AVL9, HERC4, MPV17L, CTCFL, ZNF264, DLEU1, ZNF549, KCTD18, SLC35A3, ZNF674, HCAR1, TOR1AIP2, POU5F2, KIAA1328, RP11-551L14.4, ZNF619, ZNF26, ARL17B, CTD-2206N4.4, SIDT1, PROX2, MR1,
PAAF1, ZNF675, AVIL, THAP6, GPR157, ZNF347, HINFP, C2orf81, ORC4, NSUN4, KCNB1, HNRNPA1P54, FAM151B, RP11-169L17.3, LRCH3, KCNA7, SAR1B, AC109486.1, ZNF37BP, GFOD2, SLC27A5, TCEANC2, AF111168.1, FSIP2, PXMP4,
ANKMY1, ZNF440, DNAJB7, C12orf76, AC004813.1, ZNF514, BCAS4, ACSBG1, TRAF5, PCSK7, CLN5, ZNF470, PCDHGA8, TAS2R4, GTF2IRD2, CFAP107, CTD-2554C21.2, AC063976.7, TSEN2, LCN15, AP5S1, XRRA1, NOPCHAP1, MTO1, PCBD2,
CCDC125, PLEKHM1P1, ZNF557, GALR1, FAM186A, ARGFXP2, ZNF552, AP4S1, FAM221A, ZNF765, ATP1A4, SERPINA10, UEVLD, CRACR2A, ZNF788P, SPDYE10, KIR3DX1, SH2D3A, OPRD1, DDX50P1, NKTR, XPNPEP3, ZNF20, EP400P1, RAD51D,
AGO3, RDH13, ZNF621, ZBTB8B, SMG1P7, MYH7B, SPDYE2, SLC13A4, GTF2IP7, ZNF431, CLHC1, POC1B, CRLF3, ZNF490, RILPL1, PUS10, SPDYE16, RP1-217P22.2, SPATA31G1, ZNF587B, PSMG4, RBM28, ZNF548, DRC8, TMEM182,
RP11-307A17.2, OLA1P3, CEP43, PSMD10P1, ZNF891, NEDD4, METTL8, ZNF487, TAF8, KCNRG, FAM227A, FBXO48, CTC-479C5.12, ODCP, IARS2P1, SCRN3, RP11-526A4.1, OR7D2, CABP4, FUT2, LYRM7, ZNF493, NRG4, CA5B, TVP23C,
CSPG4P12, CYP1A2, CXorf38, CENATAC, HEMK1, VPS53, FAM9C, ECT2L, RSKR, ZNF8, C6orf163, MYCBPAP, ZNF273, RP5-1100E15.4, ADGRD2, TMC7, ZNF70, ASZ1, RP11-11M20.2, A1BG, CLN3, CYB5R5, ZBTB25, CTD-2026D20.3, RPAP2,
SRP72P2, GPR82, ARL11, TLCD2, RP11-188C12.2, RPL32P3, SPIRE2, ZNF793, CBFA2T2, N4BP2L2, TPM3P9, USP8, PLPP2, AL136097.1, RP11-586D19.1, MAPKAPK5, ZNF397, UBN2, IRAK4, SEC22A, PCDHA9, HSH2D, ZNF563, AC009060.1, MRPS17P1,
AC073333.1, METTL21A, CASP16P, KIAA2012, ZNF568, PPP5D1P, SPATA6L, ZNF559, TCEANC, MRNIP, POM121L7P, SEPTIN14, ANKDD1A, FRK, PIGL, REL, WTIP, RP1-76C18.1, GS1-124K5.2, PDE12, MOGAT3, EXOG, TSPAN19, SMG1, AACS,
FAM241A, LINC02210, HELB, AAK1, ZFP14, BCL2L14, APOL4, INTU, C8orf44, TMEM68, SPP2, NWD1, DPH6, RP11-99A14.1, AC074141.3, SLC60A2, FAM47E, COX18, CYP3A5, FRRS1L, ZNF708, CROCCP3, CTC-559E9.6, AKR1B15, ACTR3C,
ARIH1, RGS17, TYW5, NKPD1, DNAJC24, RP11-44F14.1, PRDM7, LRIG2, TMEM67, S100PBP, POU5F1B, ZNF383, ZNG1F, PTGES3L, GOSR1, LY9, GRM6, ZNF799, MITD1, EFCAB11, CCDC30, STK31, NAIP, RPS6KA5, RP11-124L9.2
